Curated Gene Ontology annotations of one organism
Evidence codes: ISS sequence or structural similarity

ATP hydrolysis activity (molecular function, GO:0016887)
- P10365 (Actin): enables, ISS

Organism: Thermomyces lanuginosus
